Organism: Canis lupus familiaris
Source: Gene Ontology annotations
Aspect: molecular function
Evidence codes: IEA electronic annotation

Genes annotated directly (1):
- PEMT: enables, IEA

GO term: phosphatidylethanolamine N-methyltransferase activity
Catalysis of the reaction: S-adenosyl-L-methionine + phosphatidylethanolamine = S-adenosyl-L-homocysteine + H+ + phosphatidyl-N-methylethanolamine.
Identifier: GO:0004608
Parent terms: is a N-methyltransferase activity; is a S-adenosylmethionine-dependent methyltransferase activity
